# Endosalpingiosis

Organism: Homo sapiens
Source: DisGeNET, all sources
Class: Disease or Syndrome

Score below 0.1, mostly text-mined (6):
- PAX8 (paired box 8)
- BRAF (B-Raf proto-oncogene, serine/threonine kinase)
- GATA3 (GATA binding protein 3)
- KRAS (KRas proto-oncogene, GTPase)
- OVGP1 (oviductal glycoprotein 1)
- PIP (prolactin induced protein)

UMLS: C0269106
